Organism: Caenorhabditis elegans
Source: WormEnrichr library Coexpression Predicted GO Biological Process 2018
Set type: genes predicted for the term from their co-expression with genes already linked to it

Genes (183):
ears-1, gpd-2, atad-3, tsn-1, fkb-6, csq-1, T04A8.7, ldp-1, C01B10.3, tnt-2, cyp-33C9, mca-3, rde-12, nxf-1, fat-6, hpo-11, eat-6, erfa-3, pmt-1, col-42, cpl-1, egl-4, bas-1, srdh-1, F56F10.1,
pgp-3, gpi-1, K02F3.2, epg-3, agef-1, fln-1, ipla-1, Y41D4A.4, acs-1, adt-2, Y7A5A.1, ppk-3, asp-4, spl-3, skih-2, rabx-5, nkb-1, hipr-1, Y54E2A.4, gcp-2.1, mars-1, Y70G10A.3, elo-3, trpp-8, farl-11,
cnnm-2, F46B6.6, vps-54, hsp-60, hip-1, cdc-48.2, unc-116, pph-5, bcat-1, clp-7, mdh-1, kcc-1, gfat-1, phka-1, catp-7, abcf-3, copb-1, vacl-14, hxk-2, rle-1, rme-2, gcn-1, cand-1, chc-1, sec-23,
itr-1, rme-1, dhcr-24, pitr-1, copb-2, vps-35, tpi-1, vha-6, cyp-34A8, sti-1, cyld-1, cogc-1, rps-4, gba-1, gta-1, epg-5, oatr-1, emb-8, psme-4, nuo-5, eelo-2, npp-9, pde-2, fshr-1, vps-11,
pad-1, T25B9.9, B0303.11, dab-1, fars-1, coq-8, tbc-14, sma-10, spl-1, sptl-1, AC3.5, sqv-4, asp-3, hsp-1, copa-1, uso-1, pck-2, ttc-7, cul-3, tsg-101, marc-6, clh-5, nhl-2, lev-11, erm-1,
men-1, pod-2, cra-1, sec-16A.1, asp-5, rack-1, abce-1, Y47G6A.5, copg-1, acly-1, sqv-6, hsp-6, ech-5, gon-2, gfat-2, pygl-1, klf-1, fat-2, kars-1, wars-1, alh-8, nsun-2, asp-2, cept-2, lin-41,
tars-1, cpr-6, ncr-1, gpd-3, tmem-135, pgp-11, fce-1, fat-4, rps-3, acox-1.4, pgm-1, vha-7, cpt-2, aagr-2, acl-7, cnt-1, Y50D4B.4, gsy-1, rme-8, glna-1, acly-2, R08F11.1, pifk-1A, smp-2, cars-1,
F44E7.4, kat-1, ctsa-1.1, acl-8, K12H4.7, pmt-2, tat-5, hpd-1

Set: glycogen metabolic process (GO:0005977)
